Organism: Homo sapiens
Source: Enrichr library ChEA 2022
Set type: target genes near binding peaks of a transcription factor in ChIP experiments
Resource: https://maayanlab.cloud/chea3/

Genes (1657):
ZSWIM6 ZC3H12A PFKP AP2S1 IVNS1ABP WIPI2 KSR1 EVI5 CREG1 BHLHE23 SLC2A8 INPPL1 CCDC97 EPN2 XPNPEP1 BEND5 HYI SERINC2 CPT1A FAF1 TRIM69 PARP12 DHCR24 PRKACB SLC27A3
GRHL3 RGL2 MAP3K9 LRP3 NSMCE4A PPARA RCOR2 ZEB2 KCNC4 FCRLB PARVG CD81 LZTS2 NR4A1 CD164 PGM1 TUBB2A CDKN1B CLIC4 BHLHE40 ATP1B1 CTNNBIP1 ATN1 ADAMTS2 TAF8
SYNGR1 CD79A ARPP21 SH3TC1 MARVELD1 KLF10 PER1 ELK4 CCNE2 PRR5L FGR GP5 KRT78 INPP5A RNF19B TRIB2 STARD9 CC2D1B ZNF362 ZFAND5 MEX3B SERBP1 NRL CMTM3 MAFG
ZNF469 TRIM55 MAN2A2 L3MBTL2 C1QTNF6 NPHP4 MRGPRF SP1 IFIT5 ANP32E PRPF19 PPP1R2 MTHFR LTC4S C1QTNF1 TOR1AIP1 SLC39A10 UTP3 PLEKHG2 BIRC2 PURA BRI3BP GPHN USP6NL RCOR3
PPFIA3 ZBTB8A CLOCK EEF2K CDC73 KLF13 WSB2 KCNC3 EPPK1 B3GALNT2 PRP4K ADAM15 HIC1 EPN1 PGD TGIF2 SMG7 TCF7L2 HDAC7 YY1AP1 FCHSD2 STIM1 IRX5 FLI1 MYO15B
TBC1D10C KLHL21 LCOR RFTN1 SPAG6 FBXL14 MMP23B RRAGC HK1 MCF2L2 MDGA1 IFITM1 TLL2 CHMP6 PIP4K2A PPP3CA PHF13 BAK1 SIX5 EGR4 PLAU ERC1 NHERF1 OSM OTUD3
CIRBP HRAS KAZALD1 SLC38A2 PNKP ALOXE3 NINJ2 PICALM HEY1 BRD1 ARHGAP21 RASSF4 PITX1 MC5R NTNG1 IRX3 ARID1B TAF5 E2F3 GAPDH GLI1 ZIC5 NLRC3 ATAD3B GUCY2D
TMEM134 OAZ1 ZNF467 NFATC1 LMO4 ACOT6 FOSB PACS2 MYC OCEL1 COL9A3 SH3GLB1 PABPN1 ACTN1 SCD KDM1B PGPEP1L SFN ATP6V0B SPRY2 DENND1B REEP5 MYCBP2 GDF15 SLC7A5
PHOSPHO1 DLL4 TRIM8 GMEB2 KTI12 PGRMC2 CDKN1A PPP5C HMGN2 ENO2 NUMB PTPMT1 CORO1A RNPEPL1 WDR81 SUFU RHOF RGS2 TRAF3IP3 HHAT ASXL2 HNRNPUL1 RSF1 LYPD3 TMC8
IGLL1 CBX7 PRPSAP2 PRPSAP1 TXNRD1 SNAP29 CCR10 CASP9 SLC32A1 HSD11B1L AAAS UTRN KDM5B ATXN2 MAP2K2 HSD17B1 ADPRHL1 YY1 IGF2R KLC1 TNK2 HES5 NFKBIZ ADAR EPC1
CDKL5 FBN1 AGRN SNAP47 CAMTA1 HS3ST6 PRKD3 WNT10B DAAM1 CTDSP1 ABR RGS12 LSP1 DISP2 SESN2 FOXD2 NFKB2 CLSPN CIC SBNO1 INPP5D GCNT4 BCL11B TIAL1 DSTYK
CRELD2 ITPKB MIDN EHBP1 PPP2R2A HCFC1 CNN2 SH2B2 TAC4 CCDC85B ENPP6 ATP1A3 GMEB1 HS6ST2 NEUROD2 GRIK4 MLLT10 RIMKLB ZC3H7A NIPSNAP1 PLEKHA7 RELT UBE2N RARG SSX2IP
MAF SGPL1 SUV39H2 TGFBR3 TNK1 GRB2 CORO2A TUBA1C PPRC1 CHD4 PPCS ZNF704 GRIN2B RBMXL1 RCC2 SLC30A2 SLC41A1 SLC8A2 BMP7 HIP1R TMEM229B ZNF827 BBC3 CNST MYOZ1
ELOVL1 SPOCK2 METRN ACTG1 LRRC37B ZBTB48 MAD2L2 DBP RALY FLRT1 FOXJ3 SHISA7 GALE PDGFA SLC17A9 ISOC2 NR4A2 RNF19A RASGEF1A PRPF40B EPHA2 RB1 ZNF771 ALDH4A1 APLP2
SRMS ZBTB10 MAN1A2 GLG1 LRRC27 FREM3 DLX2 SEMA6B NAIF1 SOCS1 DENND2D CHKA MAP1A MYL3 ENAH MBD1 IGF1R B4GALNT4 RASL10A THRA BANF1 CD82 MMEL1 DEFA4 LRP5
TRAF4 PIK3R1 IL2RA VWA5B2 LTB CYBRD1 CCNL2 RNF4 ENO3 PRDM13 HP1BP3 RAB6A NFIC SLC16A1 TMEM63A STAT6 SRCIN1 FBXO42 EFNA3 ZNF33A STXBP1 GAL3ST1 STMN1 TMEM101 NANOS3
MPZL1 CGN KCNQ2 KANK2 ZFYVE9 PCM1 ICMT TFEB PNRC2 CD38 MBLAC1 CALM1 MASTL LTBP3 IFI30 AHDC1 ZNF646 ISYNA1 SIGIRR ANKRD13C TGOLN2 TSKU TNS3 RNF144A RAC3
AHCTF1 RUFY3 LBR PRX ASCL2 SLC39A1 RASGEF1B SLC25A36 SP9 AKAP8L MGAT4B FHDC1 SHISA2 RHOG GSR TMEM50A ARID3B MMP9 RASA3 SEMA4D NAB2 NFATC3 SLC6A9 ADIPOQ CDC42SE1
FAM76B CACYBP ZNHIT2 VEGFB ZNF687 PIK3R2 ITPRIP LRFN4 ARID4B RBL2 PDS5B HOXD12 RASSF5 RBPJ CCDC9 ACAP3 REST BMP8A TMEM39B ZSCAN22 MAP2K7 ZHX3 PEA15 NOS3 PPM1H
TRIOBP TSPAN14 SEMA3F TAOK3 ARID1A TNP1 IER5 EMP3 EPAS1 NFE2 GNB1 MFSD2A ANP32A FLYWCH1 N4BP3 HNRNPL NCR2 ZFP36 GRK6 SIRT4 PRKCE ARHGEF19 FBXL19 KDM4A USP48
GNB5 TPT1 STIP1 CDSN PLCB3 ID3 CCDC28B WNT5B PITPNM1 SFPQ CFLAR HNRNPF NMT2 FAM20B IL32 CDC14A NASP SHISA5 TMEM156 BCOR PDE4DIP TNFRSF1A MYOZ3 NPW CAP1
AUTS2 KCNH2 TMEM129 ARHGAP30 RAPGEF3 RARA POU2F1 PDIK1L TNFRSF1B JUN POGK MAGI3 MAPK1IP1L MOG CCDC106 GADD45A ZNF692 TIGD2 PWWP2B OTX1 PARP1 KLHL17 TERT OSBPL5 BCL11A
PPM1J UNC45B CPA5 TNFRSF4 EDEM1 PRKD2 NPAS4 NDST2 HEXIM1 TCP10L DHH ATP13A2 CD300E FAM135A ALOX12B MYL5 NF1 GSX1 TAF12 CYP4F3 EGLN1 DNAJB12 ACOT11 ENDOU PSMA5
TSEN54 GAS1 ZNF487 BSG TMCC2 SYF2 YBX1 ACBD6 TPRG1L CORO6 GGNBP2 NME4 CSGALNACT2 CTDP1 MXI1 TRIM7 KIF2C DIABLO LCT MARK3 ABTB2 VWCE COXFA4L2 ZNF524 AKT3
BCL7A BAHCC1 ECSCR THNSL1 PLXND1 GPBP1L1 CALHM2 MCAM SLC16A3 PLEKHA1 WDR47 CD55 LDB3 SETD1B CAMKK1 TYSND1 CPNE2 GTF2A1 RHBDF2 PSMC1 TRIM62 CDV3 ETV6 HERC4 LFNG
CAPG DECR2 ADAM11 CYP2R1 EPOR SNX32 PCSK5 TMC2 ST3GAL4 DENND4A ADCY9 PDZD8 ATR MAPK11 LTBP4 MAP7D1 ZBTB41 ZNF253 SLC8A1 ENO1 TCN2 ARNT CD7 SLC37A1 HRH2
PRDX5 WNK1 EIF4G3 KLF9 DOHH ODF1 HLCS VANGL1 ARHGEF2 GNA15 ANKDD1A SNX33 FBXO21 BRD2 NPPA HNRNPM EED UNC5CL CEP250 UBR4 EFEMP2 CMPK1 CALCOCO2 PTP4A2 PUSL1
CCNL1 MAGIX ACTR6 ACLY ZFP90 CD44 TRADD TFAM ACVR2B NECAB2 FBXL8 EMID1 MLPH HK2 PPOX RNF115 VAPA POFUT4 HPCAL1 SP7 DUSP10 SLC43A3 PPP1R12C MAP4K5 SMAD7
TMEM201 TNFRSF18 PLEKHN1 ZFHX3 UCP2 EGLN3 CHD9 KCNA3 GIT1 PPP2R5E EEF1G HEG1 ARHGAP27 PHLDB1 SLC30A7 TJAP1 ZFPM1 ADHFE1 ANKRD34A SAMD1 BAHD1 MCF2L DAPK3 PDE4A GCH1
ARID2 ZBTB32 RAI1 PRDX1 KLK1 CCDC92 PRTFDC1 KLF16 RUNX3 TLE2 BATF3 TNFRSF10A CHAF1A PTPRU SPHK1 CDCA8 DENND4B CLCF1 RBM15 TSPAN16 BLCAP NANOS1 STX3 CALML6 MYO1C
MAN1C1 RNPS1 APC2 SLC43A2 KCNN1 PIK3CD GNAI2 ZBTB40 SAMD8 NUP62 SCARB1 RGS9 DLL1 HCRT STAT1 CCAR1 MTA1 NME2 DENND5A IFT25 MACROD1 MEX3C TAGLN2 TGFB1I1 FOXP4
NOTCH3 GAD2 AGTRAP HAAO PYGO2 IGSF9 VEGFA TMEM65 GPR161 PIK3C2B ABCD3 CDC42 SBK1 NPBWR2 TNFSF9 NR2F6 ZNF273 LPIN2 ZNF57 ADRM1 TMEM126B TBL1X TNRC18 HIP1 UBE4B
JAK1 LRP8 EXTL2 ACBD5 ZIC2 SH3BGRL3 BAIAP3 IRF7 CRIP1 HOOK2 ANKRD9 CHN2 GPSM2 PHF3 SIDT1 CEP170 WT1 SSC5D RGL4 TRABD KIF11 CELA1 SLC16A6 TMEM177 NRP1
FER1L5 FOS FOXN2 PPP1R12A GRIN1 BAD PMVK PFN3 PSMD1 SOCS3 MYBL2 IGFN1 SORT1 NPTX1 PTPRA NGB THAP11 CFL1 ACER3 OBSCN TRIM33 FAM78A SSBP3 SFT2D3 ACTN4
FBXW4 GPR157 SEPHS1 TREX1 FOXO3 WHAMM GPX4 RAD9A SPSB1 RIMKLA MEX3A CA5A ANKRD13D CYP26B1 SMTN ACP6 VSX2 PLCB2 ACTR3 EFNA1 KDM5A YTHDF2 DEDD2 FRAT1 SYT7
STXBP3 NEK7 UVRAG PLEKHG5 RHOU E2F2 AXIN2 C1QA NT5C2 USP22 ETV2 PPP3CB CYTH2 KDM6B CDK13 PLEKHO1 DUSP5 GLI3 SATB1 ILDR2 LYST ZNF846 CLDN9 TMEM181 FKBP2
RNF34 LPGAT1 BCL6 IFFO2 AIFM2 DDN PCOLCE CNFN DMRTC2 AP3M2 STK40 TARBP1 CARHSP1 PIM1 CRABP2 FGFR1 ZP3 CHMP2A TRIM11 NRGN SMOX MNT ING1 TNFRSF14 LRRC18
TMEM88 SPEN KDM1A S100PBP BLK MEFV APOLD1 GPR162 HNF1A SLC19A1 USP47 RCC1 SLC35E1 GALNT7 TMEM138 PTP4A1 KLHDC8A PPP1R15B FBXL17 EIF2AK1 ZZZ3 RALGPS2 SIDT2 PRSS8 ZCCHC24
HAS3 DGKE RNASE4 IFIT3 LRP4 CD248 ARID5B ZNF878 RNPEP TSPAN9 PPA1 FSCN1 PLXDC1 ADM MADCAM1 MUC1 PHRF1 GJB6 ALKBH5 STARD10 PLEKHF1 PDZD7 ADAMTSL4 PHLPP2 ZNF665
PLAUR KPNA2 HSPA14 GADD45B SNCA GRB7 CELF2 MTA2 ZFP36L2 FKBP5 PLXNA2 CRYGN PTGER4 DGKH WDR3 DCAF5 INHBC SPRY1 CCDC102A CYP11A1 FASN PANK1 SFMBT2 PACSIN3 KLC2
KCNK6 CATSPERG DGKZ DDX20 RBM38 CD68 SLC44A5 CXXC5 P2RX2 OSBPL3 HES1 CSK SMARCD3 DRC10 RBM7 CCNJ UBTD1 BMI1 IPO5 LRRC8C FGFBP3 MC1R BTG2 MEAF6 SAMD11
GNB2 PRKACA HDAC10 PICK1 ANKRD49 HRC TLX3 ZMYND19 CHORDC1 CYP8B1 POGZ CCDC6 ZNF584 PEX10 FHL3 RERE TFAP2E ZNF644 SMPD1 WDR37 MAZ USP1 IFT140 CLSTN1 RWDD3
SBF1 CRY2 DPF3 GRIN3B CAMK1 AGL PHLDA3 SCCPDH MVK ATP2B4 KATNAL1 RNF152 TNFRSF10D TXNDC17 SYT12 IFI6 IFNGR2 GLIS2 DVL1 ZFYVE21 ATXN2L SPATA20 IGFBP5 DDX51 CRLS1
PTMA ZNF19 LRFN1 UBTF CDC25B IRF2BP2 MGA TERF1 UBXN11 CSRNP2 GNG8 HNRNPA1L2 AKR7A2 EFHD2 RCN1 POLR3K SRP14 EML2 JUND MIB2 DYRK2 RIMS3 TDRD3 QSOX1 ZNF395
CTSD HS2ST1 FOSL2 SIAH1 GNG4 USP30 ECT2 EDEM3 CD300A ZNF212 SRA1 SIN3A GUK1 MYO18B KLF6 LDHD NR4A3 INF2 JARID2 NRF1 RUFY1 MOV10 NCBP2 SSBP4 TGFB1
TANC1 PMF1 PTGES CAT MCM2 MARCKSL1 ITPRIPL1 DBNDD2 FBXL22 FKBP4 FDX1 NFE2L2 PUM2 PELI2 TRIM28 MGAT1 BCL9L HSP90AB1 TFAP4 ZNF669 MBP STMN3 ATXN7L2 NRTN GSPT1
EIF5 HIVEP1 PRR5 AURKAIP1 MEF2D KCNAB2 LEPROT ANTXRL LRCH4 MIIP IL18R1 ERP29 BCL3 ZEB1 CACNA1I MYT1 PRKAB2 SDF4 OR2B2 DCUN1D4 ESRRA HHEX DNAJC6 EVL LENG1
TDRKH SLC29A1 FAM89B TLCD1 XIRP1 MAG FLNA LIX1L SHANK3 AHNAK TET1 ARID4A PRDM2 DOCK9 KLF12 ZNF439 SLC25A24 TXLNA SETBP1 IGSF8 TP53BP2 SNAPC5 CREB3L1 ARRB1 UCK2
MLLT6 NCOA2 LYL1 GNA12 CBX4 PROCA1 GALNT2 PPM1M RHOT2 BAZ1A THAP3 KIF1B EIF4G2 IFITM3 CBFB ZSWIM7 NFRKB MCL1 ZMYND11 CDKL4 STK11 CNNM2 ATP2A3 UMODL1 SLIT1
SET PCNT SRM LNPEP TINAGL1 PRR12 SLC25A22 ANKRD10 EEF1A1 CRTC2 CDK6 MIF USP24 HECTD3 WNT10A FBLN1 CSNK1E CD3E FGF9 LUZP1 GATAD2A PLXNC1 WEE1 DNAJB2 UNC5B
PPP1R9B CROCC PLXNA1 KBTBD11 GIGYF1 SACK1G FSTL3 CSNK1G2 RELA TAF10 EIF4EBP2 IER5L CHRM4 GRAMD1B SMARCA4 ID2 CD1D ZBTB7A ZCCHC2 PNPLA2 MED17 ACTRT2 UBE2J2 UBE2O CCND2
AKTIP AMZ1 TM7SF2 F3 SUCLG2 ELOVL6 CEACAM6 INSR ITGB1 GAN DFFB PARP16 HIVEP2 REPIN1 TALDO1 HCST HES7 GIPR ZBTB37 ISM1 LRRC47 CELSR2 ID1 TRAFD1 ISG15
LIN54 HES4 NBPF1 CHAC1 B4GALT7 SNX27 VIM ERCC1 PRKCQ EGFLAM CUL2 SOX4 PLA2G15 SLC35C1 BAG3 CLDND2 LSM4 PPARGC1B RCOR1 FIGNL2 ATXN7L1 CHEK1 PHF12 FBXO6 CDK9
UNKL GRK5 ZNF236 LDLR ZNF667 GNAS IGFBP4 ITGAE P2RX4 PDRG1 DLG5 AKIRIN1 CHST1 LRRC8D URGCP MEGF6 PARP10 SIK1 SLC26A6 TBC1D20 FXYD2 FURIN ZNRF1 CARNS1 FOXP1
RAB37 RGMA CDR2L UHMK1 PTPRJ ABI1 ARL8A CNIH3 PABPC1 SKI ZNF25 TCEA2 GLCCI1 FBRSL1 ALDH9A1 KIAA2013 CXCR4 RCAN3 HSPB1 DTX3L VGF RNF187 LRRC14 SERPINH1 NOL9
GLRX3 GRK7 MAST3 CSNK1D THRAP3 PLD4 CDON PTTG2 SLC2A1 TMC6 DHRS3 BHLHE41 ABCB10 APTX FOXH1 PRR7 SHC3 ALDOA LYPLA2 CYB5R3 USP38 PPM1L ST3GAL3 TOB1 CD151
MAL RASSF1 RIPK1 TESK2 FOXB1 WDTC1 CACNB3 FBRS TUBB3 DDIT4 TMEM109 IQCC PLK3 TRPM5 ADCY4 EDARADD C2CD2L SRI PRMT3 CDKN2C MAGOH ST3GAL5 ANP32B DUSP15 ZFYVE28
RAB12 PTK6 LAT2 CDH15 CNIH4 EHBP1L1 VPS52 ST8SIA4 STX1A CDH2 LRRC41 LDB1 NFYC MKNK2 SLC23A2 MPG TBX1 NENF EPB41 PDLIM7 NETO1 MDK PRCD PHC2 FMNL1
TMEM123 ZMYM2 TESC IL15RA TNPO2 DPEP2 SYNGAP1 PFN1 LAIR1 PFKFB3 CBL KCNN4 JUNB CUEDC2 MIER3 SPRED2 ATP13A3 CD58 TSPAN4 PDZK1IP1 RNF145 IER2 PKN2 MAP3K6 ZDHHC18
PTPRF MAP2K3 PTTG1IP ADIPOR1 ZNF281 CHST5 TPM1 TNKS2 ARL6IP1 NAPA SERTAD3 TEF CAMK2G UST ARHGAP12 SOCS7 CAPZB IPO7 DTX1 PLEKHH3 ZNF623 ABHD12B GNG3 AHCYL1 RPA2
ZBTB7B CHD1 SMAP2 DDHD1 CBY3 PHGDH IL17RC FBXO33 TRIM48 ASAP3 RASGRP2 MAML3 SMARCA2 COL9A2 BAZ2A RHOBTB2 ARSB ZNF213 SLC45A4 SLC35D1 GALK1 CUX1 MYCBP PRMT6 BHLHA9
HS6ST1 GOT1 DEFB136 ZBTB17 NR2F1 TERF2IP SOS1 FOXK2 SUMO2 CBX8 NADSYN1 RASSF2 MPP7 DPYD MRPL20 NDUFS2 PARK7 F2R PRMT7 ITGB2 RGS16 PPP1R3E ARID5A RPL28 WAC
TSTD1 ADCY7 PRPF38B RAP1GAP2 CDC34 TP53INP2 SEMA6C STAM SLC25A29 ZMIZ1 GATA3 ZNF808 DOK4 IGDCC3 CCDC85C CHST11 AMOTL2 PSMA1 LDHA UBIAD1 HEMK2 LIMD2 SOX18 LRRC24 SRRM1
PANK4 LEF1 GRAP RRAS2 GRAMD4 RSBN1 ZNF629 MIA3 PNLDC1 MAMSTR ADORA2A PSEN1 VSX1 DIDO1 DNAJC4 ELOVL5 WNT8B GFI1 MFF KRI1 ARHGEF1 ARF4 NOL3 TRIM22 NSD1
AIDA PGP EGR2 TLE3 SRL SPATS1 CHD3 STUB1 PINK1 DUSP7 CREB1 SPINT3 SNTA1 CYP4F12 DOCK7 HMGB1 SMAD6 SOCS2 UBE2L6 GZF1 FNBP1L GLUL ERF DRC8 ATXN7L3
TRNAU1AP TNNT2 VAMP2 PIM3 WBP4 MATN1 NUDT16L1 NPL FLII RPS6KA1 CHST12 AADACL4 LETM1 ITPR1 SLC25A33 CBFA2T3 TMEM120A RTN4RL2 LIN9 SPATA2L DCAF15 GALNT6 LSM10 NEGR1 GALNT9
SPN PSD4 MSL2 CCND3 EIF1 DBNDD1 SRPRB

Set: KDM2B 26808549 Chip-Seq DND41 Human
Study: PMID:26808549
